Gene list: TG(18:1(11Z)/20:5(5Z,8Z,11Z,14Z,17Z)/18:3(6Z,9Z,12Z))
Species: Homo sapiens
Database: Harmonizome dataset HMDB Metabolites of Enzymes
Link: http://www.hmdb.ca/metabolites/HMDB49625
Set type: metabolite
Association: protein-metabolite associations by manual literature curation
Measurement: association by literature curation

Genes (34):
- PLB1 (phospholipase B1)
- CPT2 (carnitine palmitoyltransferase 2)
- APOE (apolipoprotein E)
- MTTP (microsomal triglyceride transfer protein)
- DGAT1 (diacylglycerol O-acyltransferase 1)
- CEL (carboxyl ester lipase)
- PNPLA4 (patatin like domain 4, phospholipase and triacylglycerol lipase)
- CETP (cholesteryl ester transfer protein)
- APOA1 (apolipoprotein A1)
- CPT1A (carnitine palmitoyltransferase 1A)
- CPT1B (carnitine palmitoyltransferase 1B)
- APOA4 (apolipoprotein A4)
- LIPE (lipase E, hormone sensitive type)
- LPL (lipoprotein lipase)
- LIPG (lipase G, endothelial type)
- LIPC (lipase C, hepatic type)
- SLC27A1 (solute carrier family 27 member 1)
- APOB (apolipoprotein B)
- CES1 (carboxylesterase 1)
- MOGAT3 (monoacylglycerol O-acyltransferase 3)
- P4HB (prolyl 4-hydroxylase subunit beta)
- PNLIPRP2 (pancreatic lipase related protein 2 (gene/pseudogene))
- PNLIP (pancreatic lipase)
- CD36 (CD36 molecule (CD36 blood group))
- LIPA (lipase A, lysosomal acid type)
- PNLIPRP1 (pancreatic lipase related protein 1)
- APOA5 (apolipoprotein A5)
- MOGAT2 (monoacylglycerol O-acyltransferase 2)
- PNPLA3 (patatin like domain 3, 1-acylglycerol-3-phosphate O-acyltransferase)
- MOGAT1 (monoacylglycerol O-acyltransferase 1)
- MGLL (monoglyceride lipase)
- APOC3 (apolipoprotein C3)
- LIPF (lipase F, gastric type)
- DGAT2 (diacylglycerol O-acyltransferase 2)
